Mycobacterium kansasii: curated Gene Ontology annotations
Source: UniProt-GOA
Evidence codes: ISS sequence or structural similarity

cytoplasm (cellular component, GO:0005737)
- gyrA (DNA gyrase subunit A): located in, ISS
